Transcription factor: FOXI2 (forkhead box I2)
Species: Homo sapiens
Database: ChEA3, ARCHS4 co-expression library
Content: the 300 genes whose expression follows the factor's most closely across public RNA-seq samples

Co-expressed genes (300):
ELOCP15 ELOCP8 TAC4 OR5BM1P SPATA2P1 TREML2 GABRB2 NLRP11 MARCHF3 KASH5 SNRPGP19 MTND1P35 FAM180B SHISAL2A DGKA FAM27D1 MTATP6P30 TRIM60P3Y LY6G6E VN1R10P MTND4P27 MTND3P13 ANKLE1 MTCYBP13 NUP98
NMRK1 VN1R25P OR5BN2P PPP1R1C MTND1P14 RPL23AP35 CYP2C56P TNFRSF13C OR8U8 OR8B12 BEST1 CDK15 TFAP4 SSX7 KRTAP10-10 MTCO3P45 ADRB3 CCN5 ZNF519P1 FBXL2 LHFPL5 MTND3P22 RD3 KLHL32 EXOC3L4
PRDM6 SMCO4 SSX2B GLP1R UBL5P3 GABRE CDH26 MTND4P5 USP17L5 SPATA6 GSTP1P1 RPF2P2 LRRC74B USP17L14P BAG6 FAM27E2 CYCSP32 MC2R VN1R34P BEGAIN FAM169BP SHANK1 RGS9BP GPX6 USP17L27
USP17L28 USP17L29 USP17L30 SYT2 PHEX UGT1A7 LRFN1 PPFIBP2 NR2E1 AMPD3 ARL10 CYLC2 RPL23AP81 RPS6KL1 CD180 DRC5 KCNK10 KLHDC7B WNT9A MTND3P2 OR4P4 PKNOX1 THAP12P9 MTND3P7 BMF
RPL23AP66 OR7E10P SSX2 PABPC1L2A DLGAP3 OR1I1 MTCYBP20 KLF2P4 GPM6BP3 MTND2P20 CHRNA2 SSX13P MTND4P4 TMPRSS13 NDUFA12P1 NTRK1 HMGB3P31 NPBWR2 SMAGP RPS20P32 MTND4P18 PRKXP1 MTCYBP15 RUNDC3B PLA2G7
PRDM11 MTAP OR8L1P RGR USP17L24 USP17L25 USP17L26 MTND2P22 CMIP USP17L18 SLC2A11 SYTL4 MACC1 MTND1P27 LASP1NB FMO6P HNRNPA3P1 FAM27E4 SCAP FAM120C MTND5P3 GSG1L HNRNPCL1 OR11K2P NHSL2
IGHV3-30-2 MTND6P2 ASAH2B DEFB108D USP9YP21 ONECUT1 GLRA3 IGHVIII-67-3 OR4K12P LPO MS4A2 DDX3P2 MAS1 ZSWIM8 MTND5P24 PTCHD1 FOXL2NB MTND5P6 SEPTIN4 OFD1P15Y MUC15 MTND2P11 VPS36 CHRNB1 DCAKD
MAPK10 KCNJ5 SSX5 DGKB TECRP2 POFUT3 TTC7B GRAMD4P7 YME1L1P1 DDX43P2 OR4S1 SLC38A6 PBX1 KRTAP9-11P C1QTNF1 CYP4V2 EPB41L4A SCGB2B2 OR4G4P HMGB3P14 FLT1 MUC3A PTRH1 CYP4F11 FAM167A
MTCO2P18 GRAMD4P3 LHFPL6 MTRF1LP1 RPL23AP28 LRRC77P NDUFB4P11 MTCO3P2 ZFP92 UGT2A1 OR11A1 TMEM178B MTCYBP8 IGLV3-26 SYT5 RTL3 RFX2 CSDC2 OR9A4 ABCC6 MRPS15P1 MTCO2P15 HMGN1P9 HOXB13 MTND5P7
MAPRE1P3 EFHC1 CDH8 MTCYBP24 MCM8 SSX3 ATXN3 NPAP1P4 IRAK1BP1 HYKK ASTN2 RPS19P6 TMEM78 INKA2 GPR21 STAG3L3 OLA1P3 GOLGA2P11 MTND6P1 USP17L7 KCNJ16 HLA-V CYP4A11 NOS1 MTND4LP9
JKAMPP1 ATP10B MTND6P17 NBPF9 SULT1B1 NAA11 MTND6P25 TRAV15 LTBP3 HIGD1AP13 HMGB3P13 TSPY3 OR4F5 VN1R6P OR5L1 MTCYBP11 CAPN13 MDGA2 MTCO3P10 EP300 NUDT9 LRRK1 FKBP4P8 BDP1P MATN1
TMEM212 SLC30A3 GID4 KCNE4 PHKBP2 MTND5P18 EFCAB12 OR5W2 MAEA AKR1B15 EIF4EP4 FAM197Y9 BMPER KPNA5 MIPOL1 UBTFL11 MTND3P25 PCDHA4 SACK1C EGR3 ALPK1 PLA2G2F ZSWIM1 TARM1 FAM27E3
